GO term: pseudopodium
Organism: Dictyostelium discoideum
Source: Gene Ontology annotations
Aspect: cellular component
Evidence codes: IC inferred by curator; IDA direct assay; IEA electronic annotation; TAS traceable author statement
A temporary protrusion or retractile process of a cell, associated with flowing movements of the protoplasm, and serving for locomotion and feeding.
Identifier: GO:0031143
Synonyms: pseudopod; pseudopodial protrusion
Parent terms: is a plasma membrane bounded cell projection
Child terms with annotated genes: pseudopodium membrane (1)

Genes annotated directly (69):
- abiA (component of SCAR regulatory complex): part of, IC PMID:22891261
- abpA (actin binding protein A): located in, IDA (existence overlaps asexual reproduction) PMID:18269770
- abpB (34 kDa actin-binding protein): located in, IDA PMID:3284657
- abpC (actin binding protein): located in, IDA (existence overlaps asexual reproduction) PMID:18269770; IDA (existence overlaps response to cAMP) PMID:3052871
- abpE-1 (actin binding protein E): located in, IDA PMID:7750521; IEA
- abpE-2 (actin binding protein E): located in, IDA PMID:7750521; IEA
- act1 (hypothetical protein): is active in, TAS PMID:11257435
- act10 (hypothetical protein): located in, TAS PMID:11257435
- act11 (hypothetical protein): is active in, TAS PMID:11257435
- act12 (hypothetical protein): is active in, TAS PMID:11257435
- act13 (hypothetical protein): is active in, TAS PMID:11257435
- act14 (hypothetical protein): is active in, TAS PMID:11257435
- act15 (hypothetical protein): is active in, TAS PMID:11257435
- act16 (hypothetical protein): is active in, TAS PMID:11257435
- act19 (hypothetical protein): is active in, TAS PMID:11257435
- act2 (hypothetical protein): is active in, TAS PMID:11257435
- act20 (hypothetical protein): is active in, TAS PMID:11257435
- act21 (hypothetical protein): is active in, TAS PMID:11257435
- act4 (hypothetical protein): is active in, TAS PMID:11257435
- act5 (hypothetical protein): is active in, TAS PMID:11257435
- act6 (hypothetical protein): is active in, TAS PMID:11257435
- act7 (hypothetical protein): is active in, TAS PMID:11257435
- act8 (hypothetical protein): is active in, TAS PMID:11257435
- act9 (hypothetical protein): is active in, TAS PMID:11257435
- arcA (actin related protein 2/3 complex, 41 kDa subunit): located in, IC PMID:22891261; IEA
- arcB (actin related protein 2/3 complex, 34 kDa subunit): colocalizes with, IC PMID:22891261 | located in, IEA
- arcC (actin related protein 2/3 complex, 21 kDa subunit): colocalizes with, IC PMID:22891261 | located in, IEA
- arcD (actin related protein 2/3 complex, 20 kDa subunit): colocalizes with, IDA PMID:22891261 | located in, IEA
- arcE (actin related protein 2/3 complex, 16 kDa subunit): colocalizes with, IC PMID:22891261 | located in, IEA
- arpB (actin related protein 2): colocalizes with, IC PMID:22891261 | located in, IEA
- arpC (actin related protein 3): located in, IEA | part of, IC PMID:22891261
- ate1 (hypothetical protein): located in, IDA PMID:30586322
- cap (cyclase associated protein): located in, IDA PMID:19010323
- carmil (leucine-rich repeat-containing protein): located in, IEA
- dagA (PH domain-containing protein): is active in, IDA (existence overlaps response to folic acid) PMID:23132928
- DDB_G0271806 (RapGAP/RanGAP domain-containing protein): located in, IDA PMID:20547830
- DDB_G0272861 (hypothetical protein): located in, IDA PMID:20940261
- dymB (dynamin B): located in, IDA PMID:21086149
- eb1 (microtubule-associated protein EB1): colocalizes with, IDA PMID:12134070
- efaAI (elongation factor 1 alpha): located in, IDA PMID:7750521; IEA
- efaAII (elongation factor 1 alpha): located in, IDA PMID:7750521; IEA
- forF (actin binding protein): located in, IDA PMID:24331584
- gefB (Ras guanine nucleotide exchange factor): located in, IDA PMID:39746985
- gefX (LISK family protein kinase): located in, IDA PMID:39746985
- hspc300 (component of SCAR regulatory complex): located in, IDA PMID:21401524; IDA PMID:22891261
- limC (LIM-type zinc finger-containing protein): located in, IDA PMID:12374734; IEA
- limD1 (LIM-type zinc finger-containing protein): located in, IDA PMID:12374734; IEA
- limE (LIM-type zinc finger-containing protein): is active in, IDA (existence overlaps response to folic acid) PMID:23132928
- mhcA (myosin II heavy chain): is active in, IDA (existence overlaps pseudopodium retraction) PMID:8552657 | located in, IEA
- myoA (class I myosin): is active in, IDA PMID:26801966 | located in, IEA
- myoB (class I myosin): located in, IEA
- myoD (class I myosin): located in, IEA
- myoE (class I myosin): located in, IDA PMID:26801966; IEA
- myoF (class I myosin): located in, IDA PMID:26801966; IEA
- napA (component of SCAR regulatory complex): part of, IC PMID:22891261
- pakD (PAKA subfamily protein kinase): located in, IDA (existence overlaps response to starvation) PMID:24243792
- pikA (phosphatidylinositol-4,5-diphosphate 3-kinase): located in, TAS PMID:12062104
- pikB (phosphatidylinositol-4,5-diphosphate 3-kinase): is active in, IDA (existence overlaps response to folic acid) PMID:23132928
- pirA (component of SCAR regulatory complex): part of, IC PMID:22891261
- pldB (phospholipase D1): located in, IDA PMID:18164290
- qkgA-1 (ROCO family protein kinase): located in, IDA (existence overlaps asexual reproduction) PMID:21551065
- qkgA-2 (ROCO family protein kinase): located in, IDA (existence overlaps asexual reproduction) PMID:21551065
- rab1A (Rab GTPase): located in, IDA (existence overlaps chemotaxis to cAMP) PMID:21551065
- rac1B (Rho GTPase): part of, IDA PMID:10962483
- sbds (Shwachman-Bodian-Diamond syndrome protein): located in, IDA (existence overlaps chemotaxis to cAMP) PMID:16410554
- scrA (hypothetical protein): located in, IDA PMID:16822579
- sgkA (sphingosine kinase): located in, IDA PMID:15643073
- talA (hypothetical protein): located in, IDA (existence overlaps asexual reproduction) PMID:22826231
- talB (hypothetical protein): located in, IDA (part of asexual reproduction) PMID:26744136
